Therapeutic Target Database, clinical trial target

Drugs by highest clinical status
Phase 3: ODT-8 (inhibitor)
Phase 2: LY3556050; 177Lu-DOTATATE (inhibitor)
Phase 1: CNTX-0290 (agonist)
Terminated: FR-121196 (modulator)
Investigative: L-803,087 (agonist); NNC269100 (agonist); beta3-tetrapeptide (agonist); Pyz7-D-Trp8-SRIF (inhibitor); D-Trp8-SRIF-14 (inhibitor); Des-AA1,2,5-[D-Nal8,IAmp9,(NalphaMe)Thr12]SRIF (inhibitor); Pyz6-D-Trp8-SRIF (inhibitor); Des-AA1,2,5-[IAmp9,Tyr11]-SRIF (inhibitor); Des-AA1,5-[Tyr2,D-Trp8,(NalphaMe)IAmp9]Cbm-SRIF (inhibitor); Ala11-SRIF-14-amide (inhibitor); Des-AA1,2,4,5,10,12,13-[D-Trp8]SRIF (inhibitor); Pyz11-D-Trp8-SRIF (inhibitor); Des-AA1,5-[Tyr2,D-Trp8,(NalphaMe)IAmp9]SRIF (inhibitor); Des-AA1,2,4,5,6,12,13-[D-Trp8]SRIF (inhibitor); Ala6-SRIF-14-amide (inhibitor); Des-AA1,2,5,12,13-[D-Trp8,IAmp9]SRIF (inhibitor); Des-AA1,2,5-[D-Trp8,(NalphaMe)IAmp9]SRIF (inhibitor); Des-AA1,2,5-[D-Trp8,Tyr11]SRIF (inhibitor); Des-AA1,2,5,12,13-[D-Trp8]SRIF (inhibitor); SRIF-28 (inhibitor); 99mTc-MIP-1407 (modulator); Des-AA1,2,4,12,13-[D-Trp8]SRIF (inhibitor); Cytotoxin Peptide Conjugate (inhibitor); Des-AA1,2,4,13-[D-Trp8]SRIF (inhibitor); Des-AA5-[D-Trp8]SRIF (inhibitor); Des-AA1,2,4,5-[D-Trp8]SRIF (inhibitor); CGP 23996 (agonist); SRIF-14 (agonist); Des-AA1,2,4,5,13-[D-Trp8]-SRIF (inhibitor); SOMATOSTATIN (inhibitor)

Function: Receptor for somatostatin-14. The activity of this receptor is mediated by G proteins which inhibits adenylyl cyclase. It is functionally coupled not only to inhibition of adenylate cyclase, but also to activation of both arachidonate release and mitogen-activated protein (MAP) kinase cascade. Mediates antiproliferative action of somatostatin in tumor cells.
Class: GPCR rhodopsin
Synonyms: SSTR4; SS4R
Gene: SSTR4
Target: Somatostatin receptor type 4 (SSTR4)
